Organism: Rattus norvegicus
Source: Gene Ontology annotations
Aspect: biological process
Evidence codes: IMP mutant phenotype

Genes annotated directly (1):
- Mstn (myostatin): involved in, IMP PMID:16810717

Further genes annotated to more specific terms (51):
- Pi16 (peptidase inhibitor 16)
- Mlip (muscular LMNA-interacting protein)
- Errfi1 (ERBB receptor feedback inhibitor 1)
- Mir451a (microRNA 451a)
- Foxo1 (forkhead box O1)
- Jund (JunD proto-oncogene, AP-1 transcription factor subunit)
- Akap1 (A-kinase anchoring protein 1)
- Gsk3b (glycogen synthase kinase 3 beta)
- Zfp418 (zinc finger protein 418)
- Stub1 (STIP1 homology and U-box containing protein 1)
- Trim63 (tripartite motif containing 63)
- Bmp10 (bone morphogenetic protein 10)
- Mir24-2 (microRNA 24-2)
- Mir1a-1 (microRNA 1a-1)
- Rgs2 (regulator of G-protein signaling 2)
- Glrx3 (glutaredoxin 3)
- Yy1 (YY1 transcription factor)
- Fbxo32 (F-box protein 32)
- Mir21 (microRNA 21)
- Rbm10 (RNA binding motif protein 10)
- Tnfrsf1b (TNF receptor superfamily member 1B)
- Gdf1 (growth differentiation factor 1)
- Ctdp1 (CTD phosphatase subunit 1)
- Mrgprd (MAS related GPR family member D)
- Ppara (peroxisome proliferator activated receptor alpha)
- P2rx4 (purinergic receptor P2X 4)
- Gsk3a (glycogen synthase kinase 3 alpha)
- Tomm70 (translocase of outer mitochondrial membrane 70)
- Kcnn4 (potassium calcium-activated channel subfamily N member 4)
- Tnfrsf1a (TNF receptor superfamily member 1A)
- Foxp1 (forkhead box P1)
- Lmna (lamin A/C)
- Pparg (peroxisome proliferator-activated receptor gamma)
- G6pd (glucose-6-phosphate dehydrogenase)
- Gata5 (GATA binding protein 5)
- Mir145 (microRNA 145)
- Igfbp5 (insulin-like growth factor binding protein 5)
- Atp2b4 (ATPase plasma membrane Ca2+ transporting 4)
- Ppard (peroxisome proliferator-activated receptor delta)
- Pak1 (p21 (RAC1) activated kinase 1)
- Mir142 (microRNA 142)
- Rgs4 (regulator of G-protein signaling 4)
- Mir450a1 (microRNA 450a-1)
- Smad4 (SMAD family member 4)
- Mir25 (microRNA 25)
- Smad3 (SMAD family member 3)
- Cav3 (caveolin 3)
- Mir181d (microRNA 181d)
- Notch1 (notch receptor 1)
- Mir101-2 (microRNA 101-2)
- Mir1 (microRNA 1)

GO term: negative regulation of muscle hypertrophy
Any process that stops, prevents, or reduces the frequency, rate, or extent of muscle hypertrophy.
Identifier: GO:0014741
Parent terms: is a regulation of muscle hypertrophy; is a negative regulation of multicellular organismal process
Regulates: negatively regulates muscle hypertrophy
Child terms with annotated genes: negative regulation of cardiac muscle hypertrophy (50); negative regulation of skeletal muscle hypertrophy (1)
